Gene-disease associations from all sources, text mining included, DisGeNET
Organism: Homo sapiens

Recurrent thromboembolism: SERPINC1, HRG
Recurrent thrombophlebitis: SERPINC1, F2, F13A1, HABP2, MTHFR
Recurrent ulcer: ATP12A, ATP4A, PTGS2
Recurrent viral skin infections: IL2RG
Recurrent vulvovaginal candidiasis: CLEC7A
Red cell adenylate kinase deficiency: AK1
Red man syndrome: ATOD1, MRGPRX2
Red, cracking, peeling skin at birth: TP63
Redness of eye: CDKN2A
Reduced C-peptide level: NAB2, STAT6
Reduced MHC II surface expression: CIITA, RFX5, RFXAP, RFXANK
Reduced activity of N-acetylglucosaminyltransferase II: SEC23B, CDAN1
Reduced aldolase level: ALDOB
Reduced alpha/beta synthesis ratio: ATRX, HBA1, HBA2, HBB
Reduced amplitude of dark-adapted bright flash electroretinogram a-wave: C8orf37
Reduced amygdala volume: HTR1A
Reduced antigen-specific T cell proliferation: PGM3, RAG1, RAG2
Reduced antithrombin antigen: SERPINC1
Reduced beta/alpha synthesis ratio: CD151, HBB, HBB-LCR
Reduced brain choline level by MRS: MTHFS, SLC25A42, ST20-MTHFS
Reduced brain creatine level by MRS: GAMT, GATM, SLC6A8
Reduced brain glutamine level by MRS: NGLY1
Reduced catalase activity: CAT
Reduced delayed hypersensitivity: FAS, FASLG, CASP10, RAB27A
Reduced dihydropyrimidine dehydrogenase activity: DPYD, DPYS
Reduced erythrocyte 2,3-diphosphoglycerate concentration: PFKM, PKLR
Reduced euglobulin clot lysis time: SERPINF2
Reduced exercise tolerance: RSPH4A
Reduced facial expression: ATXN3, SLC6A3
Reduced factor IX activity: F9, GGCX, MGAT2, PMM2, VKORC1
Reduced factor VII activity: AHCY, F7, GGCX, VKORC1
Reduced factor VIII activity: F8, LMAN1, VWF, MCFD2
Reduced factor X activity: F10, GGCX, VKORC1
Reduced factor XIII activity: BRAF, F13A1, F13B, MAP2K1, PTPN11
Reduced granulocyte CD59 level: PIGM
Reduced insulin like growth factor binding protein acid labile subunit level: IGFALS
Reduced intraabdominal adipose tissue: AGPAT2, BSCL2
Reduced intrathoracic adipose tissue: AGPAT2, BSCL2
Reduced leukocyte alkaline phosphatase: ABL1, BCR
Reduced lymphocyte surface expression of CD43: WAS
